Organism: Homo sapiens
Source: miEAA, GO Annotations indirect mature

microRNAs (81):
hsa-let-7c-5p hsa-miR-106a-5p hsa-miR-106b-5p hsa-miR-1229-3p hsa-miR-124-3p hsa-miR-136-3p hsa-miR-150-5p hsa-miR-155-5p hsa-miR-17-5p hsa-miR-186-3p hsa-miR-193b-5p hsa-miR-20a-5p hsa-miR-20b-5p hsa-miR-216b-3p hsa-miR-302a-3p hsa-miR-302b-3p hsa-miR-302c-3p hsa-miR-302d-3p hsa-miR-302e hsa-miR-3170 hsa-miR-3173-3p hsa-miR-328-5p hsa-miR-342-3p hsa-miR-3665 hsa-miR-372-3p
hsa-miR-373-3p hsa-miR-3919 hsa-miR-3928-5p hsa-miR-4271 hsa-miR-4428 hsa-miR-4436b-3p hsa-miR-4438 hsa-miR-4533 hsa-miR-4632-5p hsa-miR-4725-3p hsa-miR-4731-5p hsa-miR-4747-5p hsa-miR-508-5p hsa-miR-512-3p hsa-miR-5196-5p hsa-miR-519d-3p hsa-miR-520a-3p hsa-miR-520b-3p hsa-miR-520c-3p hsa-miR-520d-3p hsa-miR-520e-3p hsa-miR-520g-3p hsa-miR-520h hsa-miR-526b-3p hsa-miR-548ag
hsa-miR-548ai hsa-miR-548ba hsa-miR-5589-5p hsa-miR-570-5p hsa-miR-6081 hsa-miR-6132 hsa-miR-625-5p hsa-miR-6735-5p hsa-miR-6760-3p hsa-miR-6770-5p hsa-miR-6778-3p hsa-miR-6780b-5p hsa-miR-6785-3p hsa-miR-6795-5p hsa-miR-6796-3p hsa-miR-6803-3p hsa-miR-6806-3p hsa-miR-6836-5p hsa-miR-6855-5p hsa-miR-6879-5p hsa-miR-6880-3p hsa-miR-6885-5p hsa-miR-6887-5p hsa-miR-6891-5p hsa-miR-7109-5p
hsa-miR-7151-3p hsa-miR-7155-5p hsa-miR-766-5p hsa-miR-7843-5p hsa-miR-92a-2-5p hsa-miR-93-5p

microRNA set: termination of RNA polymerase I transcription (GO:0006363)
